Right Ventricular Hypertrophy
Homo sapiens, Harmonizome dataset DisGeNET Gene-Disease Associations

In this case the right ventricle is more muscular than normal, causing a characteristic boot-shaped (coeur-en-sabot) appearance as seen on anterior- posterior chest x-rays. Right ventricular hypertrophy is commonly associated with any form of right ventricular outflow obstruction or pulmonary hypertension, which may in turn owe its origin to left-sided disease. The echocardiographic signs are thickening of the anterior right ventricular wall and the septum. Cavity size is usually normal, or slightly enlarged. In many cases there is associated volume overload present due to tricuspid regurgitation, in the absence of this, septal motion is normal. (Human Phenotype Ontology, HP_0001667)

Link: https://www.disgenet.org/browser/0/1/0/C0162770
Set type: disease
Association: gene-disease associations curated from genetic association studies
Measurement: genetic association by data aggregation from genome-wide association and other genetic association studies

Genes (152):
ACE, AGT, AGTR1, AHSA1, AIMP2, AKT1, ARSA, ATIC, ATOH8, BMPR2, CA9, CCL2, CCN1, CDKN1A, COLQ, CRK, CSF3, CSRP3, CXCL12, CXCL8, CYBB, DDAH1, DNMT1, DYSF, EDN1,
EDNRB, ELN, EPAS1, EPHB2, ESR2, EZH2, FASN, FGF21, FOXM1, FSTL1, FZD4, GDF2, GPR151, GPRC5C, GPRC5D, GPRC6A, GRAP2, GRK2, HAND2, HDAC1, HDAC5, HEXIM1, HIF1A, HMOX1, IFNA1,
IFNA13, IGF1, IGF1R, IL10, IL13, IL33, IL4, IL6, KCNK3, KEAP1, KLF4, LAMB2, LEPR, LGR6, LPAR3, MAPK1, MAPK14, MAPK8, MCAT, MCPH1, MED13, MMP2, MMP9, MMRN1, MRGPRX1,
MRGPRX3, MRGPRX4, MT-CO3, MTOR, MTPN, MYH4, MYH7, NFATC2, NFE2L2, NIPBL, NLRP3, NOD2, NONO, NOS1, NOS3, NOTCH1, NOX1, NOX4, NPPA, NRF1, NSD2, ORAI1, OXER1, PDE5A, PDK1,
PIGN, PIK3CA, PIK3CB, PIK3CD, PIK3CG, PLAT, PMEL, POLDIP2, PPARG, PPARGC1A, PPIA, PPP3CA, PPP3CB, PRKAA1, PRKAA2, PRKAB1, PRKAG2, PRKCA, PRKCD, PSMD11, PTEN, PTK2, PTPN11, RELN, REN,
RGN, RNF19A, RYR2, SELENON, SESN2, SFTPB, SGCG, SIRT1, SLC16A1, SLC9A1, SOD2, STAMBP, STIL, SUCNR1, TEK, TGFA, TGFB1, TLR4, TNC, TRPC1, TRPC4, TTN, UCP2, UCP3, VEGFA,
VIPAS39, VPS33B
